# Breast neoplasms

Organism: Homo sapiens
Source: miEAA, MNDR precursor

microRNAs (245):
hsa-let-7a-1, hsa-let-7a-2, hsa-let-7a-3, hsa-let-7b, hsa-let-7c, hsa-let-7d, hsa-let-7e, hsa-let-7f-1, hsa-let-7f-2, hsa-let-7g, hsa-let-7i, hsa-mir-1-1, hsa-mir-1-2, hsa-mir-100, hsa-mir-101-1, hsa-mir-101-2, hsa-mir-103a-1, hsa-mir-103a-2, hsa-mir-106a, hsa-mir-106b, hsa-mir-107, hsa-mir-10a, hsa-mir-10b, hsa-mir-1180, hsa-mir-122,
hsa-mir-1236, hsa-mir-124-1, hsa-mir-124-2, hsa-mir-124-3, hsa-mir-1245a, hsa-mir-1245b, hsa-mir-1247, hsa-mir-1258, hsa-mir-125a, hsa-mir-125b-1, hsa-mir-125b-2, hsa-mir-126, hsa-mir-127, hsa-mir-128-1, hsa-mir-128-2, hsa-mir-1287, hsa-mir-1290, hsa-mir-132, hsa-mir-1323, hsa-mir-133a-1, hsa-mir-133a-2, hsa-mir-133b, hsa-mir-135a-1, hsa-mir-135a-2, hsa-mir-135b,
hsa-mir-137, hsa-mir-139, hsa-mir-140, hsa-mir-141, hsa-mir-143, hsa-mir-145, hsa-mir-1469, hsa-mir-146a, hsa-mir-146b, hsa-mir-1471, hsa-mir-147a, hsa-mir-148a, hsa-mir-148b, hsa-mir-149, hsa-mir-150, hsa-mir-151a, hsa-mir-155, hsa-mir-15a, hsa-mir-15b, hsa-mir-16-1, hsa-mir-16-2, hsa-mir-17, hsa-mir-181a-2, hsa-mir-181b-1, hsa-mir-181b-2,
hsa-mir-182, hsa-mir-183, hsa-mir-187, hsa-mir-18a, hsa-mir-18b, hsa-mir-190a, hsa-mir-191, hsa-mir-1915, hsa-mir-192, hsa-mir-193a, hsa-mir-193b, hsa-mir-194-1, hsa-mir-194-2, hsa-mir-195, hsa-mir-196a-1, hsa-mir-196a-2, hsa-mir-197, hsa-mir-199a-1, hsa-mir-199a-2, hsa-mir-199b, hsa-mir-19a, hsa-mir-200a, hsa-mir-200b, hsa-mir-200c, hsa-mir-203a,
hsa-mir-204, hsa-mir-205, hsa-mir-206, hsa-mir-20a, hsa-mir-20b, hsa-mir-21, hsa-mir-210, hsa-mir-214, hsa-mir-215, hsa-mir-218-1, hsa-mir-218-2, hsa-mir-219a-1, hsa-mir-22, hsa-mir-221, hsa-mir-222, hsa-mir-223, hsa-mir-224, hsa-mir-2355, hsa-mir-23a, hsa-mir-23b, hsa-mir-24-1, hsa-mir-24-2, hsa-mir-25, hsa-mir-26a-1, hsa-mir-26a-2,
hsa-mir-26b, hsa-mir-27a, hsa-mir-27b, hsa-mir-296, hsa-mir-298, hsa-mir-299, hsa-mir-29a, hsa-mir-29b-1, hsa-mir-29b-2, hsa-mir-29c, hsa-mir-301a, hsa-mir-301b, hsa-mir-302a, hsa-mir-302c, hsa-mir-30a, hsa-mir-30b, hsa-mir-30c-1, hsa-mir-30c-2, hsa-mir-30d, hsa-mir-31, hsa-mir-3130-1, hsa-mir-3130-2, hsa-mir-3186, hsa-mir-320a, hsa-mir-320b-1,
hsa-mir-320b-2, hsa-mir-320c-1, hsa-mir-320c-2, hsa-mir-320d-1, hsa-mir-320d-2, hsa-mir-320e, hsa-mir-324, hsa-mir-326, hsa-mir-328, hsa-mir-335, hsa-mir-339, hsa-mir-340, hsa-mir-342, hsa-mir-345, hsa-mir-34a, hsa-mir-34b, hsa-mir-34c, hsa-mir-365a, hsa-mir-365b, hsa-mir-367, hsa-mir-373, hsa-mir-374a, hsa-mir-375, hsa-mir-376a-1, hsa-mir-376c,
hsa-mir-379, hsa-mir-383, hsa-mir-409, hsa-mir-411, hsa-mir-423, hsa-mir-424, hsa-mir-425, hsa-mir-4257, hsa-mir-429, hsa-mir-4306, hsa-mir-448, hsa-mir-451a, hsa-mir-452, hsa-mir-4521, hsa-mir-486-1, hsa-mir-493, hsa-mir-495, hsa-mir-496, hsa-mir-497, hsa-mir-499a, hsa-mir-505, hsa-mir-506, hsa-mir-510, hsa-mir-511, hsa-mir-513a-1,
hsa-mir-513a-2, hsa-mir-515-1, hsa-mir-515-2, hsa-mir-516a-1, hsa-mir-516a-2, hsa-mir-516b-1, hsa-mir-516b-2, hsa-mir-519c, hsa-mir-519d, hsa-mir-519e, hsa-mir-520a, hsa-mir-520b, hsa-mir-520g, hsa-mir-520h, hsa-mir-545, hsa-mir-570, hsa-mir-582, hsa-mir-584, hsa-mir-589, hsa-mir-605, hsa-mir-608, hsa-mir-618, hsa-mir-619, hsa-mir-627, hsa-mir-629,
hsa-mir-630, hsa-mir-632, hsa-mir-652, hsa-mir-654, hsa-mir-661, hsa-mir-7-1, hsa-mir-7-2, hsa-mir-7-3, hsa-mir-708, hsa-mir-760, hsa-mir-769, hsa-mir-888, hsa-mir-9-1, hsa-mir-9-2, hsa-mir-9-3, hsa-mir-922, hsa-mir-92a-1, hsa-mir-92a-2, hsa-mir-93, hsa-mir-96
